# villous adenoma

Organism: Xenopus laevis
Source: Alliance of Genome Resources disease annotations
Evidence codes: IEA electronic annotation

An adenoma that is located in the colon and other places in the gastrointestinal tract and sometimes in other parts of the body.

Associated genes (2):
- rnf43.S (ring finger protein 43 S homeolog): implicated via orthology, IEA based on RNF43 (Hsa)
- rnf43.L (ring finger protein 43 L homeolog): implicated via orthology, IEA based on RNF43 (Hsa)

Identifier: DOID:0050869
Synonyms: villous adenomas
Parent terms: is a adenoma
